Organism: Schizosaccharomyces pombe
Source: PomBase single-locus phenotype annotations

Genes whose perturbation gives this phenotype (3):
- puf2 (pumilio family RNA-binding protein Puf2): puf2(712-1065) (partial_amino_acid_deletion, Not assayed or wild type, microscopy) PMID:32071154
- puf3 (pumilio family RNA-binding protein Puf3): puf3(376-732) (partial_amino_acid_deletion, Not assayed or wild type, microscopy) PMID:32071154
- puf1 (RNA-binding protein): puf1(1-482) (partial_amino_acid_deletion, Not assayed or wild type, microscopy) PMID:32071154

Phenotype: decreased stress granule assembly during glucose starvation
A cellular process phenotype in which stress granule assembly occurs to a lower extent than normal when the cell is subject to glucose starvation.
Identifier: FYPO:0007319
Synonyms: decreased stress granule assembly during cellular response to glucose starvation; decreased stress granule assembly during glucose depletion; decreased stress granule assembly during glucose deprivation; reduced stress granule assembly during glucose starvation
Parent terms: is a abnormal stress granule assembly
